# Hopx (HOP homeobox)

Organism: Mus musculus
Source: TransmiR v3, ChIP-seq

Level 1: binding at a predicted promoter (15):
mmu-mir-12191, mmu-mir-138-2, mmu-mir-101c, mmu-mir-27b, mmu-mir-5615-1, mmu-mir-5119, mmu-mir-23b, mmu-mir-24-1, mmu-mir-12192, mmu-mir-6236, mmu-mir-12185, mmu-mir-6899, mmu-mir-5620, mmu-mir-21a, mmu-mir-8114

Level 2: binding at a promoter supported by high-throughput data (53):
mmu-mir-1843b, mmu-mir-1894, mmu-mir-1938, mmu-mir-1942, mmu-mir-1943, mmu-mir-1949, mmu-mir-1957a, mmu-mir-1981, mmu-mir-1982, mmu-mir-22, mmu-mir-3064, mmu-mir-3066, mmu-mir-3094, mmu-mir-3535, mmu-mir-3569, mmu-mir-423, mmu-mir-5122, mmu-mir-5130, mmu-mir-5131, mmu-mir-5133, mmu-mir-5616, mmu-mir-677, mmu-mir-6898, mmu-mir-6920, mmu-mir-6928,
mmu-mir-6935, mmu-mir-6945, mmu-mir-6951, mmu-mir-6959, mmu-mir-6979, mmu-mir-6986, mmu-mir-6996, mmu-mir-6997, mmu-mir-7006, mmu-mir-7030, mmu-mir-7033, mmu-mir-7039, mmu-mir-7042, mmu-mir-706, mmu-mir-7063, mmu-mir-7065, mmu-mir-7069, mmu-mir-7090, mmu-mir-7116, mmu-mir-7237, mmu-mir-7238, mmu-mir-744, mmu-mir-7578, mmu-mir-7647, mmu-mir-7648,
mmu-mir-7650, mmu-mir-7652, mmu-mir-7662
